Buprenorphine Action Pathway
Homo sapiens, SMPDB, Enrichment Map gene sets

Identifier: SMP0000684

Genes (30):
- ADRA1A (adrenoceptor alpha 1A)
- ATP1A1 (ATPase Na+/K+ transporting subunit alpha 1)
- ATP1A2 (ATPase Na+/K+ transporting subunit alpha 2)
- ATP1A3 (ATPase Na+/K+ transporting subunit alpha 3)
- ATP1A4 (ATPase Na+/K+ transporting subunit alpha 4)
- ATP1B1 (ATPase Na+/K+ transporting subunit beta 1)
- ATP1B2 (ATPase Na+/K+ transporting subunit beta 2)
- ATP1B3 (ATPase Na+/K+ transporting subunit beta 3)
- ATP1B4 (ATPase Na+/K+ transporting family member beta 4)
- CACNA1A (calcium voltage-gated channel subunit alpha1 A)
- CACNA2D2 (calcium voltage-gated channel auxiliary subunit alpha2delta 2)
- CACNB1 (calcium voltage-gated channel auxiliary subunit beta 1)
- CHRNA4 (cholinergic receptor nicotinic alpha 4 subunit)
- CHRNB2 (cholinergic receptor nicotinic beta 2 subunit)
- DRD1 (dopamine receptor D1)
- FXYD2 (FXYD domain containing ion transport regulator 2)
- GRIN1 (glutamate ionotropic receptor NMDA type subunit 1)
- GRIN2A (glutamate ionotropic receptor NMDA type subunit 2A)
- GRIN3A (glutamate ionotropic receptor NMDA type subunit 3A)
- HTR1A (5-hydroxytryptamine receptor 1A)
- KCND2 (potassium voltage-gated channel subfamily D member 2)
- KCNIP2 (potassium voltage-gated channel interacting protein 2)
- OPRM1 (opioid receptor mu 1)
- PCSK2 (proprotein convertase subtilisin/kexin type 2)
- POMC (proopiomelanocortin)
- SCN10A (sodium voltage-gated channel alpha subunit 10)
- SCN1B (sodium voltage-gated channel beta subunit 1)
- SLC6A2 (solute carrier family 6 member 2)
- SLC6A3 (solute carrier family 6 member 3)
- SLC6A4 (solute carrier family 6 member 4)
